GO term: neutrophil-mediated killing of symbiont cell
Species: Mus musculus
Database: Gene Ontology annotations
Description: The directed killing of a symbiont target cell by a neutrophil. The symbiont is defined as the smaller of the organisms involved in a symbiotic interaction.
Identifier: GO:0070943
Synonyms: neutrophil mediated killing of symbiont cell
Parent terms: is a killing of cells of another organism; is a neutrophil mediated cytotoxicity
Child terms with annotated genes: neutrophil-mediated killing of bacterium (13); neutrophil-mediated killing of fungus (5)
Aspect: biological process
Evidence codes: IEA electronic annotation; ISO sequence orthology

Genes annotated directly (3):
- Ctsg (cathepsin G): involved in, ISO
- Elane (elastase, neutrophil expressed): involved in, IEA; ISO
- Mpo (myeloperoxidase): involved in, IEA; ISO

Further genes annotated to more specific terms (12):
- Arg1 (arginase, liver)
- Pcyox1l (prenylcysteine oxidase 1 like)
- Nlrp6 (NLR family, pyrin domain containing 6)
- Trem1 (triggering receptor expressed on myeloid cells 1)
- Dao (D-amino acid oxidase)
- Scnn1b (sodium channel, nonvoltage-gated 1 beta)
- Ncf1 (neutrophil cytosolic factor 1)
- F2 (coagulation factor II)
- Trem3 (triggering receptor expressed on myeloid cells 3)
- Cxcl1 (C-X-C motif chemokine ligand 1)
- Tusc2 (tumor suppressor 2, mitochondrial calcium regulator)
- Myd88 (myeloid differentiation primary response gene 88)
